Disease: facioscapulohumeral muscular dystrophy 1
Species: Rattus norvegicus
Database: Rat Genome Database disease ontology annotations
Description: A facioscapulohumeral muscular dystrophy that has material basis in contraction of the D4Z4 macrosatellite repeat in the subtelomeric region of chromosome 4q35.
Identifier: DOID:0111192
Synonyms: facioscapulohumeral muscular dystrophy 1A; facioscapulohumeral muscular dystrophy, infantile; facioscapulohumeral muscular dystrophy, type 1; facioscapulohumeral muscular dystrophy, type 1a; FSHD1; FSHD1A
Parent terms: is a facioscapulohumeral muscular dystrophy
Evidence codes: ISO sequence orthology

Genes annotated directly (2):
- Smchd1 (structural maintenance of chromosomes flexible hinge domain containing 1): ISO from ClinVar PMID:25741868
- Frg1 (FSHD region gene 1): ISO from CTD
